Organism: Mus musculus
Source: miEAA, miRTarBase mature

microRNAs (4):
mmu-miR-181a-5p mmu-miR-19b-3p mmu-miR-26a-5p mmu-miR-301b-3p

microRNA set: Usp33
